Organism: Rattus norvegicus
Source: Alliance of Genome Resources disease annotations
Evidence codes: IMP mutant phenotype

Associated genes (1):
- Cftr (CF transmembrane conductance regulator): implicated, IMP (Cftr<em2Ang>) PMID:31942562; IMP PMID:31942562; IMP (Cftr<em1Ang>) PMID:31942562

Further genes annotated to more specific terms (40):
- 4933405O20Rikl (RIKEN cDNA 4933405O20 gene like)
- Acp4 (acid phosphatase 4)
- Ambn (ameloblastin)
- Amelx (amelogenin, X-linked)
- Amtn (amelotin)
- Cnnm4 (cyclin and CBS domain divalent metal cation transport mediator 4)
- Dlx3 (distal-less homeobox 3)
- Enam (enamelin)
- Fam20a (FAM20A, golgi associated secretory pathway pseudokinase)
- Fam20c (FAM20C, golgi associated secretory pathway kinase)
- Glra1 (glycine receptor, alpha 1)
- Glra2 (glycine receptor, alpha 2)
- Glra3 (glycine receptor, alpha 3)
- Glrb (glycine receptor, beta)
- Gpr68 (G protein-coupled receptor 68)
- Grin1 (glutamate ionotropic receptor NMDA type subunit 1)
- Grin2a (glutamate ionotropic receptor NMDA type subunit 2A)
- Grin2b (glutamate ionotropic receptor NMDA type subunit 2B)
- Grin2c (glutamate ionotropic receptor NMDA type subunit 2C)
- Grin2d (glutamate ionotropic receptor NMDA type subunit 2D)
- Idh3g (isocitrate dehydrogenase (NAD(+)) 3 non-catalytic subunit gamma)
- Itgb6 (integrin subunit beta 6)
- Klk4 (kallikrein-related peptidase 4)
- Lamb3 (laminin subunit beta 3)
- Ltbp3 (latent transforming growth factor beta binding protein 3)
- Mmp20 (matrix metallopeptidase 20)
- Odaph (odontogenesis associated phosphoprotein)
- Pex1 (peroxisomal biogenesis factor 1)
- Relt (RELT, TNF receptor)
- Rogdi (rogdi atypical leucine zipper)
- Sack1h (scaffolding CK1 anchoring protein H)
- Slc10a7 (solute carrier family 10, member 7)
- Slc13a2 (solute carrier family 13 member 2)
- Slc13a5 (solute carrier family 13 member 5)
- Slc17a6 (solute carrier family 17 member 6)
- Slc17a7 (solute carrier family 17 member 7)
- Slc17a8 (solute carrier family 17 member 8)
- Slc24a4 (solute carrier family 24 member 4)
- Sp6 (Sp6 transcription factor)
- Wdr72 (WD repeat domain 72)

Disease: dental enamel hypoplasia
An acquired or hereditary condition due to deficiency in the formation of tooth enamel (AMELOGENESIS). It is usually characterized by defective, thin, or malformed DENTAL ENAMEL. Risk factors for enamel hypoplasia include gene mutations, nutritional deficiencies, diseases, and environmental factors.
Identifier: DOID:693
Synonyms: enamel ageneses; Enamel Agenesis; Enamel Hypoplasia; Enamel Hypoplasias; Hypoplastic Enamel; molar incisor hypomineralization
Parent terms: is a teeth hard tissue disease; is a Tooth Abnormalities
Child terms with annotated genes: trichodontoosseous syndrome (1); amelogenesis imperfecta (40)
